Gene list: COLO 206F
Species: Homo sapiens
Database: Harmonizome dataset Klijn et al., Nat. Biotechnol., 2015 Cell Line Gene Expression Profiles
Set type: cell line
Association: gene-cell line associations by differential expression of gene across cell lines
Measurement: gene expression by RNA-seq

High expression (968):
SHF, RPL7L1, BICRAL, FLJ38717, YBX2, SNRPB, HDAC4, UNC5CL, PEX7, GINS1, SPATA2, SLC9A8, MICU2, TST, SQOR, TNK2, DUT, MPST, PCNA-AS1, TLCD2, SPATA13, TBCC, OARD1, MTFR2, BTBD9,
DTX2P1-UPK3BP1-PMS2P11, TBPL1, DGCR6, CCNI2, CTDSPL2, TMEM14A, EPHB2, TPT1, DNAJC3, UBR2, FERMT1, PERP, GUCA1B, ZNF69, CST3, C6orf132, TRERF1, TAF8, TECR, AFG2B, PDK3, LCK, HBS1L, SAYSD1, DNAJC15,
PCNA, RFK, FAXDC2, GTF3A, LRCH1, PTMA, PMS2P9, MCM3, TCF7, MRPS10, MYB, PDIA3P1, ADAP1, SNTB1, EFNB2, SACK1E, B4GALT5, RFC3, TRAF5, IFT88, ZDHHC20, FOXP4, THSD1P1, ANKEF1, MIR4641,
MED20, DHFR, MAP7, TM9SF2, TNS4, BRME1, NAXD, RAP2A, BYSL, MIR639, BCL2L15, NUP58, GLO1, PDIA3, H6PD, SLC2A12, TOMM6, ARHGAP26, SAMD10, SORBS1, NFYA, EPB41L4B, MFAP1, PAN3-AS1, STK24,
SLC1A5, MLXIPL, COG3, SLC45A3, HSPA12A, MTIF3, LNX2, MRPL57, MGME1, MYO15B, SAP18, RAB20, CHST11, FRS3, GPALPP1, UXT-AS1, PEX39, CATSPER2P1, CTBP2, FBXO9, LAD1, ALDH8A1, RPA3, SORD, HSPA5,
MKKS, SIGIRR, TMEM62, SMCO4, MRPL23, LOC100131373, SERF2-C15ORF63, FAM53B, SBF1, C20orf204, WDR76, UBAC2, QNG1, PRECSIT, SLC52A2, SYS1-DBNDD2, PEDS1, GTF2IRD1, SLC25A15, LINC00673, ANKS6, RPSAP9, MED4, FHDC1, DLG3,
DLL4, TPTE2P5, AHI1, TSC22D1, ASPRV1, INTS6, PRICKLE4, ERCC5, MRPL17, POMZP3, SDC1, AIFM3, EVPL, ARL4C, SLC16A13, STK32C, DENND11, MYADML2, ITPKA, MIR621, C9orf152, MVB12B, ALG5, ESD, KREMEN1,
MRPS12, ZDHHC6, UCK2, CC2D1A, NDUFB6, LRP5L, SUPT20H, BIVM-ERCC5, RNF149, DTX2, NCR3LG1, R3HCC1, HNF1A, CDK2AP2, VDAC1, NEK3, PAN3, ITGA6, CRYL1, USPL1, RNF6, DBNDD2, GINS2, NFKBIB, GMDS,
TLDC2, GPR157, TTC39B, RB1, CILK1, SLC25A25-AS1, EIF3J-DT, SPHK2, MTMR11, APOBEC2, MPP1, GCOM1, PDZK1, NIPAL2, SPG11, ABHD2, RFC2, CANT1, NET1, PCIF1, MAVS, PIN4P1, FASTKD5, CYP27A1, DEDD2,
GTF3C5, NUDT1, RBAKDN, CHDH, S100A11, BRCA2, DHRS4L2, SMAGP, SLC35D2, ALG11, MPHOSPH8, ANO9, CLN5, UXT, TMPRSS5, PROSER1, MIPEP, FGD5, RPL21, NOTCH1, TUBGCP3, WDR31, DSN1, ATE1, DTNBP1,
XPO4, TP53I13, LPCAT1, ALDH2, XPA, MGST3, ARHGEF10L, ACTR5, CTNNBIP1, RNF157, HNRNPAB, ZNF710, RHBDL1, SERF2, RNF114, CENPB, PAQR6, COMMD6, SLC7A1, SLC35H1, ITGB4, STAMBPL1, ALG14, UCHL3, SGK2,
TMEM74B, EEPD1, NANP, IL17RE, NKD1, POLR1D, KLHL3, FZD5, ANO1, PDE8B, FCGRT, SLCO4A1-AS1, FBXL6, CRCP, SYCE2, GPER1, AGFG2, WASH2P, MIR1292, RNF157-AS1, CD46, XKR9, BRI3BP, NOXO1, IDH2,
PITX1, LFNG, MSI2, PSPC1, CENPH, ECH1, UTP14C, SPON2, FHIP1B, ASB13, LIMK2, NDRG2, TRMT2B, UBOX5, CNPPD1, ANAPC16, TNFRSF1B, SLC31A1, MGAT4A, SNORC, BLOC1S1, SRD5A1, LMTK2, SMOX, S100A5,
NXT1, MIR570, SMIM5, ATP11A, SPSB1, CIAO3, ENTPD6, AKAP1, FEN1, DYNC2I2, TGFBR3, TPCN2, LRRC20, CDC14B, NAALADL1, LMAN2, TMEM79, MXD1, TRAM2-AS1, WFS1, PTBP3, CTSB, ZNF706, LRRC56, PHF3,
GPX2, RAD9B, ACBD7, AKAP11, COMMD4, TSR2, NAP1L4, ZBTB18, MANSC1, SEPTIN8, LINC01588, RRM1, SDCBP2, SLC46A3, IRAG1, ZNRF3, HSPA12B, SLX4IP, ZNF774, ZFPM1, SUGT1P3, MOB2, ARHGEF39, JAKMIP3, TMEM9B,
RBCK1, MNMIP1, EIF3J, ARHGAP27, HMGB1, LOC100133091, OSBPL5, FUT4, NDFIP2, IMPA2, ADA, CATSPERQ, MPDU1, PIGO, HGD, PAQR8, KBTBD7, MRPS16, EXOSC8, NUDT15, CCNO, LURAP1L, TRIM13, ABLIM1, MRPS31,
ZNF703, SLC12A7, COX11, ERN2, ETFB, NCBP1, SLC10A5, CCND3, TMEM53, MRAP, SLC44A1, NFE2, TASP1, BLOC1S1-RDH5, CDC26, LOC113230, TMEM41B, SHB, NKD2, MGST2, SNORD89, GPR35, SLC39A11, EPHB3, MRPL22,
GOLM2, ZFYVE27, ADGRE5, VIL1, KCNK6, PRR13, AP5S1, MTMR6, SKA3, FARP1, RAB15, PRELID2, PABIR3, PSPH, CDC42BPA, GPR180, SPPL3, DHRS4L1, H3-5, SOX9, PCMTD2, UQCRQ, FEM1C, MIR1282, KCNRG,
GRK2, STK39, CAPN5, UFM1, PHLDA1, TRMO, MACF1, SMIM26, SLCO4A1, TEX30, ARFIP1, B3GLCT, RNFT1, HYPK, LGALS4, KALRN, SPIRE2, STK35, BRCA1, CHMP4B, LOC400099, SCAMP2, IFNGR1, LOC100049716, PPCDC,
PLEKHB1, GHDC, OLMALINC, RBM26-AS1, SCD5, CNOT11, TSC22D1-AS1, LOC401068, CDCA7, ADCY10P1, IL23A, RAB5IF, TGIF2-RAB5IF, WASHC1, LOC100506499, CDC42SE2, DSCC1, DGKQ, CDADC1, ACSS1, VTI1A, LAT, ENO1-AS1, ZNF367, FMO5,
POMP, TMEM54, SH3BGRL2, ACSF3, GNRHR2, PKM, ARHGEF19, SLC35A2, KAZALD1, SPATA25, AFAP1L2, PRR5L, CASK, USP37, GSDMA, ABCA17P, PLS1, SPNS2, SLC39A5, ABCB9, SEC23B, MAP3K5, SSNA1, RASSF7, ACSL5,
NAA20, BLOC1S6, SLC11A1, KIAA2013, HDHD3, TNFSF4, RMI2, ZFAND2B, XIAP, CDHR2, MON1B, GMEB2, WASH3P, RNF43, TRMT6, POP7, ATP2C2, NTPCR, TXN, QTGAL, MSRB1, SCD, NT5C, FANCF, MYCL,
MIGA2, AGAP1, CENPV, DSTN, PIGA, MTRF1, ZFYVE28, OSBPL2, FBXL3, REEP6, REPIN1, COG6, FKBP1A-SDCBP2, CCDC122, SREBF1, SPRYD7, KLHL35, SURF6, CCDC146, LMNA, TSG101, PPP1R7, ALG1L2, SEC16B, SMIM22,
CENPN, CKLF-CMTM1, MTHFS, HKDC1, PLCH1, SIPA1L2, ABR, ACP6, CBR4, MIS18A, PCOTH, LINC01134, ZDHHC9, PCLAF, ITPA, NHLRC3, SAT1, NBEAL2, WDFY2, PPP1R2, TSPAN14, TOLLIP, ADCY4, CCER2, KLHL31,
CARS1, SSBP3, ASF1B, CKLF, MPC1, SUGT1, SERPINF2, IL17D, PIGU, TMEM141, C2orf72, NIPSNAP3A, AP3B1, HDAC1, HACL2, GATD1, DNAH12, GCHFR, ZDHHC12, MIP, MIR3658, RAE1, MYO1H, SYS1, TRIM26,
TMBIM4, PCBD2, TTYH3, B3GNT5, FRAT2, STN1, KCNQ1, DCTPP1, VOPP1, TNFRSF10A, ACADVL, MUC20, ASAH2B, LRRC1, SNRPA1, DNAJC5, ZNF792, TMEM63A, PROS1, ZNF511, UBR1, ARFIP2, C20orf144, PMVK, SDHAP2,
DNTTIP1, PLEKHG3, PBX4, PHETA1, LOC731605, RAB11FIP3, SNX12, PHF11, RPS19BP1, ACADS, KIAA1671, KCNMB3, SLC9A3, PRPF6, PHRF1, PGAP2, LDLRAD1, RGS14, ARGLU1, E2F1, MIR4315-1, ST20-MTHFS, LIME1, TLNRD1, CDC42EP4,
DIS3, SRA1, CTR9, SYPL1, UGGT2, ZNF321P, UBE2I, CD68, RNASEH2B, LPXN, CWF19L1, CMTR2, THEM6, WWOX, KRTCAP3, MLYCD, AGPAT2, UBN1, SURF4, MID1IP1, DENND1C, FAM120AOS, MANF, CEMIP, TMEM51,
LY6G5C, CARD10, SPTBN5, CLDN7, FGFR4, ENTPD5, C1orf74, ELF1, DHFR2, PSMF1, TSSK6, DHRS4-AS1, PRIM2, ZBED1, PANK2, ECHS1, LOC645405, FAM43A, EGLN3, SPOUT1, ZNHIT3, CHCHD1, EIF5AL1, LOC728743, TMPO-AS1,
FAM110A, LPAR2, KASH5, CXXC5, UNG, PIGT, LRRC8A, C1orf226, BIN1, DQX1, COX6A1, MRI1, MROH8, RAB11A, LOC729737, MMAB, GZF1, AGMAT, TESMIN, MTSS2, HNRNPA1L2, NEB, CLIP2, MIR632, UCKL1,
CHMP1A, HDDC3, SHC4, ACTN4, CLN6, HNRNPA0, YWHAZ, PGAP3, COQ7, TOB1, CARHSP1, H3-3B, AANAT, LOC643770, PEX11G, ANKRD36BP1, GLYCTK, LNX1, AACS, LGALS9, ACVR1B, IDNK, VANGL1, C1QTNF9B, DOLPP1,
ACOT8, ATP5IF1, WASH7P, SMC1B, BMP4, RNF141, MBNL2, NDUFA7, CORIN, GLCE, KRT8, SPATA33, PET117, DND1, LINC00324, UEVLD, PPP1R36, ZNF816-ZNF321P, ZNF846, RTF2, TFCP2L1, ANAPC11, SDF2, NEURL2, RTKN,
PYCARD-AS1, LLGL2, ACP1, PIGX, SPTY2D1, KHNYN, CIB1, DRC12, SFT2D2, ZNF713, EIF4E2, HTATIP2, SULT2B1, PTK6, C2, TBX10, AOPEP, MISFA, EYS, SLC67A2, SDF2L1, ZSCAN12P1, PPDPF, PRPS2, GSE1,
TACC2, ZNF101, EPCAM, ATE1OSP, CYP3A5, MPC2, PDS5B, STK16, WBP4, SNX29, ORMDL3, ING1, SERPINE3, FAAH, RBM15, PRAG1, LOC100288846, IDH1, LZTS3, ZNF888, PPP1R2B, SPATA6L, LACC1, PMF1-BGLAP, NABP2,
SNORA31, CORO2A, KCTD3, FOXP1, MCM7, RBL1, RBM3, ZNF326, BET1L, ZNF775, VPS36, TMCO1, MRPL13, DNAJC9, PDIA4, CPT1A, LOC401127, ARRDC1, CAMSAP3, SATB2, VAPB, FUT2, IRS2, CISD2, LOC100288152,
LY75-CD302, OTUB2, RAP1GAP2, LOC100132287, FAM174B, ANKRA2, HIF1AN, CPPED1, GLE1, EMP2, SLC25A25, MIR93, ITGA1, NDUFB2-AS1, CHRNB1, MIR3652, APOM, CAAP1, PYCARD, OSBPL3, MACROH2A1, TIMM10B, LOC100507412, CDC25B, KIF16B,
C9orf163, OSBP, DHRSX, KIZ, ACACB, SNHG28, TFEB, DNAJB12, ARPIN, SIMC1, TBX6, CASP6, TNK2-AS1, LOC284023, SVIP, SLC44A4, ZSWIM5, RALY, FAM169A, DYRK2, SH3BP1, RNF32, PPP6R1, SELENOS, OSTF1,
ZNF232, PIWIL4, SLC43A2, MINDY1, DPYSL2, LRP5, AXIN2, TMEM161B-DT, RPRD1B, PMF1, TACR2, ELL3, SH3YL1, GSTK1, NCOA5, FGGY, CANX, TEX19, WDR1, MIR1244-1, GOLGA7B, ABCC11, OBI1, C5, DUOX1,
SLC31A2, TRIM68, STS, RAB11FIP4, SPRED1, CHEK1, MTFP1, MCF2L, DNAJC22, PLIN2, HNRNPA3P1, MIR3614, TRIM56, NAV2, PABIR2, PHF2, STARD10, NCOR1

Low expression (620):
JADE1, ZNF839, USP45, EEA1, ZNF639, PRSS54, HDAC5, PPP1R21, TAB2, NRGN, SOAT1, SENP6, MAPK12, RNF146, DNMT3B, EIF4A2, RDX, ZNF146, FCRLB, INTS13, METAP2, ZNF772, NCOA1, HSP90AB1, COPS2,
SRGAP3, ABL2, DCUN1D4, RAF1, BLTP3B, RNF8, DYNC1H1, HLTF, DNM1L, IPO13, PCID2, MAP7D3, ESAM, LOC646903, PRELID3A, AK4, SHISA5, ERGIC2, QKI, TTK, VEZT, VN1R1, RHOQ, SLC16A1, UBE2E2,
KTN1, MARK3, SNORA59A, RIPOR1, FXR1, PPP2R5B, DHX57, NLGN2, MARK4, ARHGEF17, BBS2, CFL2, EID3, RBSN, LDB3, TRPC1, TTC7B, CLCC1, ADHFE1, LOC100129781, PLEKHH2, SLC16A1-AS1, AGK, PARD6G, FADS3,
COL11A2, RLF, TLCD5, MED23, LTV1, RIMKLB, CCR10, NMD3, ATRN, PFKFB4, CDC5L, G2E3, AP3D1, MAP3K4, ZMYM4, GINM1, ZC3H12C, CFAP263, GRINA, ULK2, VPS52, BRMS1L, CLTCL1, PFN2, PTPN13,
TNFRSF11A, AMOTL1, ATG5, CUL4A, WDR46, PABPC4, CDC16, TRPS1, HIC1, CEP85L, PRICKLE1, HSF2, MIR761, PPARGC1B, EGLN1, COL4A4, HMG20B, GLT8D1, CD55, MTERF1, PLEKHH3, RGS2, PRKACB, UBE2G2, SLC26A11,
GAA, TSPAN33, RUFY2, OXSR1, MAP3K7, ZNF271P, ZNF771, FBXO11, FYCO1, OSBPL6, MAPK11, AOC2, NOCT, DNTTIP2, ROCK1, TSPAN4, NUMBL, RRAGD, NGFR, SNAPC1, IFT57, ELOA-AS1, SACM1L, ASCC3, OLFM2,
CHAMP1, PPIL4, FERMT2, PSMD6, MTOR, PKN1, ESCO1, FAXC, MDN1, FAM13A, PLEKHM2, TRIP11, TMEM43, MAP6D1, USP15, SUPT7L, AFG3L2, AHCTF1, SLC9B2, CROT, INKA1, GHRL, ZYG11B, SERINC1, REV3L,
C1QL1, MAPT, MMUT, ZNF567, NR3C1, MGA, TBK1, C6orf120, CBARP, DACT3, SOD2, C1QL4, KLHL5, KNSTRN, NBEA, PAQR3, SYT15, PPP2R5D, L3HYPDH, ANKRD33B, SSPN, LOC100506354, DNAJC27-AS1, ZBTB11, NFKBIA,
LYST, RRP36, ELOA, LOC100507250, AP5B1, ZNF304, MSANTD2, SSBP2, APLP1, FBXO30, RTL8C, ZNF85, HSPA13, ATP2C1, ZFR, PIP5KL1, PWP2, SLC13A4, KAT2B, LOC100128416, WFDC21P, HDAC9, MRAS, MAP2, ZNF594,
ZCCHC2, GNL2, ZNF226, KLHL10, BBX, SNX18, NIM1K, ENAH, ATF3, ALMS1P1, POFUT2, KCTD12, HSD17B14, ASAP3, SNORA68, POLK, USP34, GLIS2, FCER1G, NEMF, TGFB3, PRKAR2B, SYNGR1, SLC25A37, FNBP1,
RAB12, PKD2, ICA1L, TMEM45A, HACE1, SIRPA, LRRC41, ZBTB2, MIOS, INPP4A, DPH3, KLC2, CDC50A, FRMD6-AS1, WASF1, TECPR2, DYNC2H1, FBXO43, CCNE1, CMTR1, NRDC, TMEM150A, PPM1K, HSP90AB3P, BRD9,
SPIRE1, PANX2, GOLGA4, SRM, ZNF227, COPS7A, ITGB2, SOS1, LAMP1, ICE1, DLX1, MUSTN1, CENPE, RNF215, PREP, PLCB4, USP2, KIF5B, USP14, ZNF45, SLC35E1, TMEM64, DNAAF9, NIBAN1, CERS4,
CCSER2, PIK3CD, ASAP1, SCUBE3, DUBR, FER, DDX47, MIA3, ZFP30, TOGARAM2, SUSD5, SCAF8, MYO5A, ELAPOR2, CWC22, LINC00310, TMTC3, LOC100128164, TCAIM, SMAD4, CPLANE1, FAM13A-AS1, BMERB1, SNTA1, XPO5,
SEMA3F, SEC22C, DNAI4, ZNF319, FTO-IT1, STIMATE, LAG3, KIF18A, SLC29A4, ZC3H15, GATD3, ZNF75A, ABCC5, MON2, SPOCD1, ZNF845, FZD2, FEZ2, ST6GALNAC6, GOPC, ZNF461, THOC1, HSP90AA1, CLGN, DYNC1LI1,
RANBP2, BOD1, SEMA4C, ZNF773, DPF1, TBCK, COMMD7, TTL, LDHB, MDFIC, LHB, THUMPD3, FMNL2, EIF2AK4, LOC100505991, EIF5, NPPA, MTA1, UBP1, GKAP1, USP6, GDF11, SRF, CCDC91, PHIP,
DUSP1, PEX6, LRP3, TINCR, CAPN7, AHSA1, FSD1L, GAMT, SLC41A1, KLHDC8B, RNF166, PTOV1, CITED2, ODAD4, ATRIP, HYCC1, RFLNB, P4HA1, NFKBIE, SOD1, PTMS, GNAO1, ZNF12, WASHC4, FAM234B,
NENF, ZNF83, WHRN, C9orf72, ZNF225, PAK1IP1, PACC1, HDGFL2, MKNK2, DOCK3, RAB3IL1, MYH10, SOX12, GNAI1, SNORD19, MOSMO, KCTD6, MPHOSPH10, ZNF525, SNX24, DLGAP5, GPSM1, LRRC8C, CEP164, RESF1,
PKN2, WDR47, CYP2U1, KIF20A, DENND6B, ZFYVE9, HCG25, PSMC4, FADS2, ORC3, BTBD2, WDR48, FGFR1OP2, TBC1D19, RASSF2, DNAJB4, VDAC3, TSPAN18, BLTP1, EIF5B, CYBRD1, NMT2, STK17A, TMEM231, FAM184A,
ASPNAT, MARCHF7, SGSH, CLDND1, DYRK3, TCAF2, RWDD1, TP53I11, TUT4, ATG2B, RMND1, TCP1, TMEM181, CELF5, KLHL18, ATP8B2, MMS19, GOLT1B, ZNF174, EPS15, POLR1C, NR2C1, CRLF1, WDR3, RNMT,
RECK, RIMOC1, PTPRG-AS1, HERC5, LRRC40, ADGRB2, NAMPT, SEPTIN7, AKAP7, CRIP2, EFR3B, PTPRS, VPS13D, ZNF529, CPT1C, BNIP3, WNT9A, CIBAR1, P3H1, ARHGAP10, STIMATE-MUSTN1, KDM4B, BBS5, GARNL3, DHX30,
FBXO44, CEP290, CCT8, GJA9, TUBB6, STON1, KPNA2, WRN, ESPL1, FADS1, GCAT, PCDHB13, DENND2C, FAHD2B, RPF2, SLC12A5, DRAM1, CDK17, LOC100506804, C7orf25, PCNX1, NLRX1, OSBPL9, RTN2, SCOC-AS1,
LAMC1, LOC100506071, TNS1, DDHD1, MSN, MITF, TMEM147, BRIX1, AFAP1L1, TOP2B, UBR3, ZBTB22, BCYRN1, FBXO6, EEF1G, GPI, MLLT3, PWP1, ADCY3, IBTK, RIF1, TRIM23, CEBPZ, COCH, PEG10,
ERI3, DUSP7, EIF2B3, DNAJC25-GNG10, AKIRIN1, NEXN, MAP4K2, NKIRAS1, HCN2, WTAP, ADAM17, GIT2, PHLPP2, CNTNAP1, MIR1226, DZIP3, CERCAM, SIPA1, CFAP206, CLEC4A, PPM1J, QRSL1, GHRLOS, CDC27, ZNF584,
CEP57L1, NDUFAF4, RAD52, NFIC, IL6ST, MIB1, ASPM, ZNF292, SPACA6, GSDME, P2RX5, HSPA6, KIF17, GALNT18, SUGCT, FRMD6, ANKRD26, NBAS, CEP83, RGS9BP, GPLD1, ANKRD6, CTSF, CMSS1, YARS2,
ZDHHC17, SAMD14, PRR11, JARID2, FAM171A2, STX12, SBNO2, SIX5, ZNF25, RCOR2, SMG1, LATS1, SIAE, ZNF260, APC, ZNF618, KPNA4, HIF1A, SMIM13, CHFR
